GO0000062 fatty acyl coa binding
Homo sapiens, miEAA, miRWalk GO mature

microRNAs (35):
- hsa-miR-106b-5p
- hsa-miR-1229-3p
- hsa-miR-124-3p
- hsa-miR-128-3p
- hsa-miR-1303
- hsa-miR-145-5p
- hsa-miR-155-5p
- hsa-miR-16-5p
- hsa-miR-186-5p
- hsa-miR-18a-3p
- hsa-miR-192-5p
- hsa-miR-193b-3p
- hsa-miR-197-3p
- hsa-miR-21-5p
- hsa-miR-215-5p
- hsa-miR-24-3p
- hsa-miR-26b-5p
- hsa-miR-320e
- hsa-miR-324-3p
- hsa-miR-335-5p
- hsa-miR-34a-5p
- hsa-miR-34b-5p
- hsa-miR-34c-5p
- hsa-miR-449a
- hsa-miR-484
- hsa-miR-500a-3p
- hsa-miR-629-5p
- hsa-miR-760
- hsa-miR-765
- hsa-miR-766-3p
- hsa-miR-877-3p
- hsa-miR-877-5p
- hsa-miR-92a-3p
- hsa-miR-98-5p
- hsa-miR-99a-5p
